Organism: Mus musculus
Source: Rat Genome Database disease ontology annotations
Evidence codes: IAGP association of genotype and phenotype; ISO sequence orthology

Genes annotated directly (10):
- Ctns (cystinosis, nephropathic): ISO PMID:35695380
- Ehhadh (enoyl-Coenzyme A, hydratase/3-hydroxyacyl Coenzyme A dehydrogenase): ISO from CTD
- Gatm (glycine amidinotransferase (L-arginine:glycine amidinotransferase)): ISO from CTD; ISO from ClinVar PMID:25741868
- Gpx3 (glutathione peroxidase 3): ISO from CTD PMID:9851889
- Hnf4a (hepatic nuclear factor 4, alpha): IAGP from MouseDO
- Ldha (lactate dehydrogenase A): ISO from ClinVar PMID:16199547
- Lrp2 (low density lipoprotein receptor-related protein 2): IAGP from MouseDO
- Slc2a2 (solute carrier family 2 (facilitated glucose transporter), member 2): ISO from ClinVar PMID:10697967; ISO from CTD PMID:11810292; ISO from ClinVar PMID:25741868
- Slc34a1 (solute carrier family 34 (sodium phosphate), member 1): ISO from CTD; ISO PMID:20335586
- Whamm (WAS protein homolog associated with actin, golgi membranes and microtubules): IAGP from MouseDO

Further genes annotated to more specific terms (3):
- Scnn1b (sodium channel, nonvoltage-gated 1 beta)
- Rrm2b (ribonucleotide reductase M2 B (TP53 inducible))
- Ndufaf6 (NADH:ubiquinone oxidoreductase complex assembly factor 6)

Disease: Fanconi syndrome
A renal tubular transport disease of the proximal renal tubes characterized by glucosuria, phosphaturia, generalized aminoaciduria and HCO3 wasting.
Identifier: DOID:1062
Synonyms: adult Fanconi anemia; adult Fanconi syndrome; congenital Fanconi syndrome; De Toni-Debre-Fanconi Syndrome; deToni Fanconi syndrome; Fanconi-de-Toni syndrome
Parent terms: is a syndrome; is a renal tubular transport disease
Child terms with annotated genes: Fanconi renotubular syndrome 1 (2); Fanconi renotubular syndrome 2 (1); Fanconi renotubular syndrome 3 (1); Fanconi renotubular syndrome 4 (2); Fanconi renotubular syndrome 5 (1); Rod-Cone Dystrophy, Sensorineural Deafness, and Fanconi-Type Renal Dysfunction (1)
